GO term: Cul4-RING E3 ubiquitin ligase complex
Species: Drosophila melanogaster
Database: Gene Ontology annotations
Description: A ubiquitin ligase complex in which a cullin from the Cul4 family and a RING domain protein form the catalytic core; substrate specificity is conferred by an adaptor protein.
Identifier: GO:0080008
Parent terms: is a cullin-RING ubiquitin ligase complex
Child terms with annotated genes: Cul4A-RING E3 ubiquitin ligase complex (2)
Aspect: cellular component
Evidence codes: IBA biological aspect of ancestor; IDA direct assay; IEA electronic annotation; ISS sequence or structural similarity

Genes annotated directly (5):
- CG7275 (uncharacterized protein): part of, ISS
- Cul4 (Cullin 4): part of, IDA PMID:18698375; IBA
- DCAF12 (DDB1 and CUL4 associated factor 12): part of, IDA PMID:30670470; IBA
- Fbw5 (F-box and WD repeat domain containing 5): part of, IDA PMID:18381890; IEA; ISS PMID:18381890
- Roc1a (Regulator of cullins 1a): part of, IDA PMID:18698375

Genes annotated directly: part of, IBA (9):
- CG31855 (uncharacterized protein)
- CG1523 (uncharacterized protein)
- mahj (mahjong)
- CG42784 (uncharacterized protein)
- CG42233 (uncharacterized protein)
- CG6325 (uncharacterized protein)
- CG8001 (uncharacterized protein)
- CG9945 (uncharacterized protein)
- adp (adipose)

Further genes annotated to more specific terms (1):
- ohgt (ohgata)
